Organism: Mus musculus
Source: miEAA, miRWalk GO mature

microRNAs (38):
- mmu-let-7b-5p
- mmu-miR-122-5p
- mmu-miR-124-3p
- mmu-miR-125b-5p
- mmu-miR-133a-3p
- mmu-miR-136-5p
- mmu-miR-140-5p
- mmu-miR-15a-5p
- mmu-miR-16-5p
- mmu-miR-17-5p
- mmu-miR-181a-1-3p
- mmu-miR-181a-5p
- mmu-miR-18a-5p
- mmu-miR-195a-5p
- mmu-miR-1a-3p
- mmu-miR-210-3p
- mmu-miR-23b-3p
- mmu-miR-24-3p
- mmu-miR-26a-5p
- mmu-miR-27b-3p
- mmu-miR-301b-3p
- mmu-miR-30e-5p
- mmu-miR-324-3p
- mmu-miR-324-5p
- mmu-miR-326-3p
- mmu-miR-340-5p
- mmu-miR-34a-5p
- mmu-miR-34c-5p
- mmu-miR-362-5p
- mmu-miR-425-5p
- mmu-miR-449a-5p
- mmu-miR-455-3p
- mmu-miR-466h-5p
- mmu-miR-497a-5p
- mmu-miR-503-5p
- mmu-miR-541-5p
- mmu-miR-7b-5p
- mmu-miR-9-5p

microRNA set: GO0048589 developmental growth
